Organism: Homo sapiens
Source: ChEA3, ARCHS4 co-expression library
Content: the 300 genes whose expression follows the factor's most closely across public RNA-seq samples

Co-expressed genes (300):
PRDM1 TNFRSF4 SUSD6 RNF213 IL2RA PSMB4 SOD1P3 PTP4A2 MANSC4 JAK3 PROX1 ZEB2 WDR89 ZBED2 TNFRSF18 RANP6 PLEKHA2 DHRS3 GPR171 PPP1R1AP1 ERHP2 ACE DTX3L STK17B ADAM19
MED13 SLC15A1 BATF XPNPEP2 MPZL3 CTLA4 SLC7A9 MEP1A TPRG1 SLC6A19 ARF6 CDHR5 MYO1A RAB22A ENPEP GZMB ALDOB SLC5A1 PEBP1P3 CDHR2 MOGAT2 CDV3 ACE2 CPO SI
STRIP1 TTC12 CYTIP CHP2 MCOLN2 MEP1B SLC10A2 FABP2 SELENOP CD3G TMIGD1 CD28 TMEM213 SVIL2P DPEP1 RAB27A ZNF487 PRAP1 GALR2 BTNL3 PCMTD2 CLCA1 TNFRSF25 B2M AMN
CASP4 HNF4G GPRIN3 IL21 TTC22 SLC39A5 GBA3 SLCO2B1 TNFAIP8 GUCA2A FAM32BP ANPEP MTTP TCF23 RNF113B NAALADL1 BTNL8 TAPBP DEFA6 SLC5A12 OGT ZC3H12D RBP2 TLNRD1 MUC17
TM4SF20 ATP5MFP6 RBPJ RNF19A RPL7P34 HECA KRT8P34 ZC3H4 CREB3L3 FABP6 PRADC1P1 ADAMDEC1 CUBN ATXN1 SLC23A1 SATB1 APOBEC1 TM6SF2 ADTRP PSMD8P1 IRF4 IKZF1 ITGB7 SETD1B ADGRG7
SNX1 ITLN2 MS4A10 MIX23P5 PHGR1 IL32 GUCY2C TMEM150B STK4 CLEC2D VMP1 SMG9 CES2 SLC13A2 NLRP6 IGFLR1 GUCA2B IAH1 TRIM38 APOA4 CLRN3 LAG3 TMEM253 RPS26P4 DNAJC3
IL2RG ANXA2R ENDOD1 SLC13A1 MGAM UBE2B FOXL2NB MOB1A DMAC2L APOL2 SDF2L1 TMEM236 KHNYN IGLL5 CD3D TRAV6 DHRS11 PPM1A PBLD IGLV2-14 WBP1L ANKS4B NLRC5 HLA-A RORA
FGF23 CICP12 MUC13 GRB2 SMG1 PDCD1 CD209 CSF1R GALM DEFA5 DGAT1 KCTD12 CLDN15 ADAM3A GSDMB LYRM7 C1QC PIM2 SLC51A CEACAM21 HAVCR2 KCNJ3 MUC3A TMEM210 CAPZA1
RDH10 CD2 CDH17 CDC42SE2 LRRC19 MISP GLTP ERICH4 MLLT6 STING1 LTA KCNJ13 PLB1 HERPUD2 BAIAP2L2 EDEM3 STKLD1 MAT2B NMRK1 PLA2G2A POGZ SLC5A9 SLC71A2 NHERF4 PRR15L
KHK BCL11B CCL25 ST6GAL1 CYP4F2 EPS8L3 STAT2 PSD4 GSDMA SLC52A1 RGS1 DCX APOL6 DSG1 CCDC152 KRT77 TASOR CBX6 RABEP2 AHCY ARID5A GBP2 PPP5D1P MRC1 LAX1
ST8SIA4 ACSL5 CYP4F12 CCT2 IRF2BP2 SLC28A1 DAB1 CALCP VIL1 TIGIT GPA33 OGFOD1P1 USP22 CDX1 DSTNP1 GLIPR1L2 MAK PLA2G2D ICOS TNFRSF9 MYO15B PYCR1 HHLA2 IKZF3 ENTPD8
SLC23A3 SLC3A1 ZG16 DUXAP7 CYBRD1 MALRD1 ISX NOTO SMARCA2 SYTL3 DCLRE1C CCL13 PLS1 ADAMTS16 TRPV3 RPL39P36 FNBP1 ENPP7 AKAP13 CREM TRAC APOBEC3F FNIP1 IL9 HMGN1P10

Transcription factor: MAF (MAF bZIP transcription factor)
